Organism: Homo sapiens
Source: ChIP-Atlas target genes
Method: ChIP-seq peaks within 1 kb of the transcription start site, averaged over public experiments; at most 1,000 genes are listed

Genes ranked by mean peak score (155):
SPOCD1 WDR74 RHBDF1 KISS1R GTF2H4 NBEAL2 TPM4 KLHL17 DRAM1 PRMT1 RHBDL1 SLC25A20 GTPBP3 UQCR11 ATP6V0E2 CARD11 CRK DNAJB4 SMARCC2 SMCO4 ERCC1 TADA1 BTG2 MELTF IQCE
CLN6 ZNF746 ARHGEF16 MTRNR2L2 ZSCAN25 DOCK7 DOCK6 MTHFSD ADARB1 SIRT4 DUSP10 POLM NICOL1 HAGHL CCDC78 SLC38A10 PITPNA C12orf57 CSRNP1 PERP SCFD1 ZSWIM3 ACOT8 HJV CNNM3
TGFB1 NUDT14 NELFB DENND3 PIDD1 POLDIP3 CCDC71 SHOX2 H3C2 KIAA0513 H2BC11 H2AC11 ZP3 MTRNR2L8 LRRC25 TMC8 TMC6 SH2B3 CMIP SACK1G SNX29 LST1 AIFM3 LZTS3 H2BC5
PIM3 SREBF1 GAL SMYD4 SAMD11 RPA1 THEMIS2 BBC3 FGFRL1 TTC7A MCFD2 PPARGC1B TTI2 MVB12A HLA-DPA1 SLC9A8 NCF1 PRKX KLF11 SH3GL3 EXOSC6 DDAH2 PPP1R14B H1-4 NUP214
H4C11 HEXIM1 MRI1 H4C3 EPS8L1 BCAS4 HPS3 FSCN1 USP17L22 USP17L20 LCTL CIROZ PDE4A CTSD RHOF PKMYT1 KCNJ4 MFNG GDF11 CCDC85B H1-2 BEGAIN CUL7 H4C12 SCRIB
SRSF3 TFCP2L1 MATCAP1 CSKMT C11orf98 ALOX5 FAM120B SRSF7 TOP3B ZNF2 MXD4 H4C5 BAG6 ABTB1 SLC7A11 DVL2 SRRD HPS4 H4C8 SAV1 SPDYC H4C2 PPP6R3 MRPL40 HIRA
RAD23A SUMF2 ARL15 MED7 H2AC17

Factor: ZNF436 (zinc finger protein 436)
